Disease: MHC CLASS I DEFICIENCY 3
Species: Homo sapiens
Database: Rat Genome Database disease ontology annotations
Description: This disease is an autosomal recessive immunologic disorder characterized by chronic glomerulonephritis and reduced cell surface expression of class I HLA antigens.
Identifier: DOID:9009162
Synonyms: MHC1D3
Parent terms: is a MHC class I deficiency
Evidence codes: IAGP association of genotype and phenotype

Genes annotated directly (1):
- TAPBP (TAP binding protein): IAGP from ClinVar; IAGP from OMIM; IAGP from ClinVar PMID:25741868
